Organism: Rattus norvegicus
Source: Gene Ontology annotations
Aspect: biological process
Evidence codes: IDA direct assay; IEA electronic annotation; ISO sequence orthology

Genes annotated directly (2):
- Slc8a1 (solute carrier family 8 member A1): involved in, IDA (occurs in regular ventricular cardiac myocyte) PMID:21779914
- Gja5 (gap junction protein, alpha 5): acts upstream of or within, ISO | involved in, IEA; ISO

Further genes annotated to more specific terms (3):
Gjd3, Gjc1, Tbx5

GO term: cell communication by electrical coupling involved in cardiac conduction
The process that mediates signaling interactions between one cell and another cell by transfer of current between their adjacent cytoplasms via intercellular protein channels and contributes to the process of cardiac conduction.
Identifier: GO:0086064
Parent terms: is a cell communication by electrical coupling; is a cell communication involved in cardiac conduction
Child terms with annotated genes: atrial cardiac muscle cell to AV node cell communication by electrical coupling (1); AV node cell to bundle of His cell communication by electrical coupling (3); bundle of His cell to Purkinje myocyte communication by electrical coupling (2)
